TAF2
Homo sapiens, miEAA, NPInter mature

microRNAs (58):
- hsa-miR-101-3p
- hsa-miR-105-3p
- hsa-miR-125b-2-3p
- hsa-miR-126-3p
- hsa-miR-1297
- hsa-miR-1303
- hsa-miR-146a-3p
- hsa-miR-146b-3p
- hsa-miR-155-3p
- hsa-miR-16-2-3p
- hsa-miR-204-5p
- hsa-miR-211-5p
- hsa-miR-2110
- hsa-miR-26a-2-3p
- hsa-miR-26b-3p
- hsa-miR-300
- hsa-miR-302a-3p
- hsa-miR-30a-3p
- hsa-miR-30b-3p
- hsa-miR-30c-1-3p
- hsa-miR-30d-3p
- hsa-miR-30e-3p
- hsa-miR-3146
- hsa-miR-3161
- hsa-miR-3182
- hsa-miR-371a-3p
- hsa-miR-381-3p
- hsa-miR-4257
- hsa-miR-4271
- hsa-miR-4272
- hsa-miR-4287
- hsa-miR-488-3p
- hsa-miR-495-3p
- hsa-miR-520a-3p
- hsa-miR-525-3p
- hsa-miR-548a-5p
- hsa-miR-548b-3p
- hsa-miR-548c-3p
- hsa-miR-548d-3p
- hsa-miR-548h-5p
- hsa-miR-548i
- hsa-miR-548j-5p
- hsa-miR-548k
- hsa-miR-548l
- hsa-miR-548m
- hsa-miR-548n
- hsa-miR-548t-5p
- hsa-miR-548w
- hsa-miR-549a-3p
- hsa-miR-551b-3p
- hsa-miR-559
- hsa-miR-561-3p
- hsa-miR-5688
- hsa-miR-576-3p
- hsa-miR-603
- hsa-miR-7-2-3p
- hsa-miR-877-3p
- hsa-miR-891b
